# ADAM33 Role in Asthma

Organism: Homo sapiens
Source: Enrichr library Elsevier Pathway Collection
Set type: genes taking part in a curated pathway
Resource: http://www.transgene.ru/disease-pathways/

Genes (15):
- ADAM33 (ADAM metallopeptidase domain 33)
- FCER2 (Fc epsilon receptor II)
- IFNG (interferon gamma)
- IL13 (interleukin 13)
- IL4 (interleukin 4)
- KITLG (KIT ligand)
- TGFB1 (transforming growth factor beta 1)
- TGFB2 (transforming growth factor beta 2)
- TGFBR1 (transforming growth factor beta receptor 1)
- TGFBR2 (transforming growth factor beta receptor 2)
- TIMP1 (TIMP metallopeptidase inhibitor 1)
- TIMP2 (TIMP metallopeptidase inhibitor 2)
- TIMP3 (TIMP metallopeptidase inhibitor 3)
- TIMP4 (TIMP metallopeptidase inhibitor 4)
- VEGFA (vascular endothelial growth factor A)
